Compound: stavudine
Species: Homo sapiens
Database: DSigDB
Evidence: approved drug, ChEMBL activity

Targets (5):
- CYP1A2 (cytochrome P450 family 1 subfamily A member 2)
- CYP2C19 (cytochrome P450 family 2 subfamily C member 19)
- CYP2C9 (cytochrome P450 family 2 subfamily C member 9)
- CYP2D6 (cytochrome P450 family 2 subfamily D member 6 (gene/pseudogene))
- CYP3A4 (cytochrome P450 family 3 subfamily A member 4)
